Cynopterus sphinx: curated Gene Ontology annotations
Source: UniProt-GOA
Evidence codes: ISS sequence or structural similarity

mitochondrial inner membrane (cellular component, GO:0005743)
- MT-CYB (Cytochrome b): located in, ISS
